# SLFN11

Organism: Homo sapiens
Source: miEAA, miRTarBase mature

microRNAs (21):
hsa-miR-6077, hsa-miR-222-3p, hsa-miR-506-5p, hsa-miR-545-3p, hsa-miR-6079, hsa-miR-125a-5p, hsa-miR-577, hsa-miR-4261, hsa-miR-4753-5p, hsa-miR-6849-3p, hsa-miR-7-5p, hsa-miR-4496, hsa-miR-7849-3p, hsa-miR-3611, hsa-miR-4717-5p, hsa-miR-513b-3p, hsa-miR-1252-3p, hsa-miR-3120-3p, hsa-miR-6768-3p, hsa-miR-873-5p, hsa-miR-3646
